NUCKS1
Homo sapiens, miEAA, NPInter mature

microRNAs (166):
hsa-miR-186-3p, hsa-miR-495-3p, hsa-miR-302c-3p, hsa-miR-30b-3p, hsa-miR-627-5p, hsa-miR-190b-5p, hsa-miR-129-2-3p, hsa-miR-4312, hsa-miR-137-3p, hsa-miR-3163, hsa-miR-3148, hsa-miR-29b-1-5p, hsa-miR-4262, hsa-miR-125b-2-3p, hsa-miR-224-3p, hsa-miR-624-3p, hsa-miR-6838-5p, hsa-miR-130a-3p, hsa-miR-642a-5p, hsa-miR-23b-3p, hsa-miR-30c-1-3p, hsa-miR-499a-3p, hsa-miR-660-5p, hsa-miR-142-3p, hsa-miR-590-3p,
hsa-miR-708-3p, hsa-miR-758-3p, hsa-miR-548d-3p, hsa-miR-335-3p, hsa-miR-548x-3p, hsa-miR-889-3p, hsa-miR-3180-3p, hsa-miR-485-3p, hsa-miR-216b-5p, hsa-miR-589-3p, hsa-miR-30e-3p, hsa-miR-135b-3p, hsa-miR-103a-2-5p, hsa-miR-497-3p, hsa-miR-206, hsa-miR-93-3p, hsa-miR-3120-3p, hsa-miR-1297, hsa-miR-195-3p, hsa-miR-29a-3p, hsa-miR-877-3p, hsa-miR-96-3p, hsa-miR-607, hsa-miR-7-1-3p, hsa-miR-548c-3p,
hsa-miR-944, hsa-miR-365a-3p, hsa-miR-30d-3p, hsa-miR-551b-3p, hsa-miR-29c-3p, hsa-miR-363-3p, hsa-miR-16-2-3p, hsa-miR-302d-3p, hsa-miR-575, hsa-miR-203a-3p, hsa-miR-32-3p, hsa-miR-2110, hsa-miR-433-3p, hsa-miR-301a-3p, hsa-miR-3065-3p, hsa-miR-5590-3p, hsa-miR-181d-5p, hsa-miR-140-3p, hsa-miR-7-2-3p, hsa-miR-936, hsa-miR-383-5p, hsa-miR-4264, hsa-miR-421, hsa-miR-576-3p, hsa-miR-3118,
hsa-miR-1228-3p, hsa-miR-216a-3p, hsa-miR-92a-1-5p, hsa-miR-23a-3p, hsa-miR-367-3p, hsa-miR-543, hsa-miR-212-3p, hsa-miR-5688, hsa-miR-1-3p, hsa-miR-3137, hsa-miR-342-3p, hsa-miR-219a-2-3p, hsa-miR-424-3p, hsa-miR-132-3p, hsa-miR-223-3p, hsa-miR-181b-5p, hsa-miR-136-3p, hsa-miR-524-3p, hsa-miR-3182, hsa-miR-300, hsa-miR-2115-3p, hsa-miR-23c, hsa-miR-134-5p, hsa-miR-330-3p, hsa-miR-374c-5p,
hsa-miR-150-3p, hsa-miR-4274, hsa-miR-487a-3p, hsa-miR-4271, hsa-miR-802, hsa-miR-105-3p, hsa-miR-3121-3p, hsa-miR-181c-3p, hsa-miR-15b-3p, hsa-miR-3192-5p, hsa-miR-3190-5p, hsa-miR-516b-3p, hsa-miR-129-1-3p, hsa-miR-448, hsa-miR-2909, hsa-miR-503-3p, hsa-miR-561-3p, hsa-miR-381-3p, hsa-miR-302b-3p, hsa-miR-107, hsa-miR-466, hsa-miR-193b-3p, hsa-miR-2355-5p, hsa-miR-190a-5p, hsa-miR-183-3p,
hsa-miR-5195-3p, hsa-miR-135a-5p, hsa-miR-30a-3p, hsa-miR-4326, hsa-miR-548m, hsa-miR-26a-2-3p, hsa-miR-3133, hsa-miR-205-3p, hsa-miR-875-3p, hsa-miR-25-3p, hsa-miR-605-5p, hsa-miR-15a-3p, hsa-miR-655-3p, hsa-miR-204-5p, hsa-miR-1286, hsa-miR-649, hsa-miR-3128, hsa-miR-194-5p, hsa-miR-302a-3p, hsa-miR-3201, hsa-miR-361-3p, hsa-miR-92b-3p, hsa-miR-4311, hsa-miR-505-3p, hsa-miR-149-3p,
hsa-miR-365b-3p, hsa-miR-323a-3p, hsa-miR-513b-5p, hsa-miR-16-1-3p, hsa-miR-138-2-3p, hsa-miR-520d-3p, hsa-miR-1206, hsa-miR-29b-2-5p, hsa-miR-181a-3p, hsa-miR-2052, hsa-miR-26b-3p, hsa-miR-3166, hsa-miR-145-3p, hsa-miR-548t-5p, hsa-miR-33a-3p, hsa-miR-340-3p
